# APC C Cdc20 Mediated Degradation Of Mitotic Proteins

Organism: Homo sapiens
Source: Enrichr library Reactome Pathways 2024
Set type: genes taking part in a curated pathway
Resource: https://reactome.org/download-data

Genes (63):
UBE2D1, ANAPC7, PSMC1, PSMB6, PSMB1, PSMC2, PSMB7, PSMD11, CDC27, PSMA4, CDC23, CCNA1, ANAPC2, ADRM1, ANAPC11, CDC26, PSMC4, CDK1, BUB1B, PSMC5, PSMD6, UBB, ANAPC10, PSMA7, UBE2S,
PSMB2, UBC, ANAPC4, ANAPC5, PTTG1, ANAPC16, UBE2E1, UBE2C, CCNA2, PSMB4, PSMD14, MAD2L1, CCNB1, PSMD1, PSMC6, PSMA3, UBA52, PSMA6, CDC16, ANAPC15, ANAPC1, PSMD8, BUB3, PSMD3, CDC20,
PSMA1, PSMD7, PSMA2, PSMB3, PSMB5, RPS27A, PSMD13, SEM1, NEK2, PSMA5, PSMD2, PSMD12, PSMC3
